# cytoskeleton morphology: abnormal

Organism: Candida albicans SC5314
Source: Candida Genome Database phenotype annotations

The size, shape, or appearance of the cytoskeleton.

Genes whose perturbation gives this phenotype (2):
- IQG1 (Iqg1p): null, homozygous diploid, classical genetics, actomyosin ring defect PMID:18923418
- SPA2 (Spa2p): null, homozygous diploid, classical genetics, abnormal microtubule polarity in yeast-form cells, not hyphae PMID:12940995
